Organism: Pseudomonas aeruginosa PAO1
Source: Gene Ontology annotations
Aspect: biological process
Evidence codes: IEA electronic annotation

Genes annotated directly (1):
- PA2840 (ATP-dependent RNA helicase): involved in, IEA

GO term: cellular response to cold
Any process that results in a change in state or activity of a cell (in terms of movement, secretion, enzyme production, gene expression, etc.) as a result of a cold stimulus, a temperature stimulus below the optimal temperature for that organism.
Identifier: GO:0070417
Synonyms: cellular response to cold stress
Parent terms: is a response to cold; is a cellular response to stress
